GO term: integrin alphaX-beta2 complex
Species: Homo sapiens
Database: Gene Ontology annotations
Description: An integrin complex that comprises one alphaX subunit and one beta2 subunit.
Identifier: GO:0034689
Synonyms: alphaX-beta2 integrin complex
Parent terms: is a integrin complex
Aspect: cellular component
Evidence codes: IBA biological aspect of ancestor; IPI physical interaction; TAS traceable author statement

Genes annotated directly (2):
- ITGAX (integrin subunit alpha X): part of, IPI PMID:20033057; TAS PMID:8020569; IBA
- ITGB2 (integrin subunit beta 2): part of, IPI PMID:20033057; TAS PMID:8020569
